Organism: Homo sapiens
Source: Rat Genome Database Pathway Ontology annotations
Evidence codes: EXP inferred from experiment

Genes annotated directly (2):
- ITGA2B (integrin subunit alpha 2b): EXP from SMPDB
- ITGB3 (integrin subunit beta 3): EXP from SMPDB

Pathway: abciximab pharmacodynamics pathway
The pathway of abciximab-target interaction and of the biochemical or physiological responses to drug. Abciximab is an antagonist of the integrin alpha2b/beta3 complex found on platelets. Genetic variations can cause differences in the response of the organism to the drug.
Identifier: PW:0001420
Parent terms: is a abciximab drug pathway
